Organism: Candida albicans SC5314
Source: Gene Ontology annotations
Aspect: biological process
Evidence codes: IBA biological aspect of ancestor

Genes annotated directly (1):
- FUN31 (serine/threonine protein kinase): involved in, IBA

GO term: negative regulation of glycogen biosynthetic process
Any process that stops, prevents, or reduces the frequency, rate or extent of the chemical reactions and pathways resulting in the formation of glycogen.
Identifier: GO:0045719
Synonyms: down regulation of glycogen biosynthetic process; down-regulation of glycogen biosynthetic process; downregulation of glycogen biosynthetic process; negative regulation of glycogen anabolism; negative regulation of glycogen biosynthesis; negative regulation of glycogen formation
Parent terms: is a regulation of glycogen biosynthetic process; is a negative regulation of macromolecule biosynthetic process; is a negative regulation of glycogen metabolic process
Regulates: negatively regulates glycogen biosynthetic process
